# Sialorrhea

Organism: Homo sapiens
Source: DisGeNET, all sources
Class: Disease or Syndrome

Score 0.3 or more (1):
TAC1

Score 0.1 to 0.3 (9):
- FOXG1 (forkhead box G1)
- GCH1 (GTP cyclohydrolase 1)
- HLA-B (major histocompatibility complex, class I, B)
- MECP2 (methyl-CpG binding protein 2)
- PTS (6-pyruvoyltetrahydropterin synthase)
- QDPR (quinoid dihydropteridine reductase)
- TH (tyrosine hydroxylase)
- IKZF1 (IKAROS family zinc finger 1)
- SLC12A5 (solute carrier family 12 member 5)

Score below 0.1, mostly text-mined (22):
- ADRA2A (adrenoceptor alpha 2A)
- AHSG (alpha 2-HS glycoprotein)
- BCHE (butyrylcholinesterase)
- CA12 (carbonic anhydrase 12)
- CDKN2B (cyclin dependent kinase inhibitor 2B)
- DRD4 (dopamine receptor D4)
- EGF (epidermal growth factor)
- EGFR (epidermal growth factor receptor)
- IFNA1 (interferon alpha 1)
- IFNA13 (interferon alpha 13)
- IL10 (interleukin 10)
- SLC12A2 (solute carrier family 12 member 2)
- CLDN5 (claudin 5)
- VIP (vasoactive intestinal peptide)
- GPR55 (G protein-coupled receptor 55)
- MRPL28 (mitochondrial ribosomal protein L28)
- SUB1 (SUB1 regulator of transcription)
- TES (testin LIM domain protein)
- NXT1 (nuclear transport factor 2 like export factor 1)
- ANO1 (anoctamin 1)
- TRPV4 (transient receptor potential cation channel subfamily V member 4)
- H3P9 (H3 histone pseudogene 9)

UMLS: C0037036
